Organism: Homo sapiens
Source: DisGeNET, all sources
Class: Mental or Behavioral Dysfunction

Score 0.3 or more (9):
APP CLU PICALM BIN1 CACNA1C SORL1 CR1 NECTIN2 TAFA2

Score 0.1 to 0.3 (132):
APOE MAPT PSEN1 SNCA PRNP TOMM40 ACTB EEF1A2 SYNJ1 ARSA CACNA1A CSF1R CSTB MECP2 NAGLU HTRA1 SCN1A SLC1A2 TBP PLA2G6 SQSTM1 TBK1 VPS13C SPG11 C19orf12
AARS1 ACHE ABCD1 ANXA1 ATP1A2 ATP1A3 ATP6V1A BCHE BDNF CACNA1B CHD2 CLTC CRP CSF2 CTNND2 CTSD ACE TIMM8A DNM1 DNMT1 CLN8 ERCC2 ERCC6 FGF12 GABRA4
GABRB2 GABRB3 GABRG2 GNAS GRIN2D IL6 KCNA2 KCNB1 KCNC1 LAMC2 MT-TK MT-TT NBN NDUFB8 NDUFS2 NRAS NTRK2 PDGFB PDGFRB POLG PPP3CA PRKAR1A PRKCG MAPK10 PSAP
RPS6KA3 ATXN7 SCN3A SCN8A SCN9A SLC6A1 SLC20A2 STXBP1 SURF1 TEK TTPA UBTF XPA YWHAG AP3B2 SYNGAP1 SGPL1 AP5Z1 SCO2 CPLX1 PDE10A TREX1 CNKSR2 TRAK1 CUX2
SZT2 NDUFAF3 PARS2 NECAP1 BSCL2 CYFIP2 PDE11A ACTL6B WWOX ADA2 GDAP2 DARS2 PRDM8 MYORG TBC1D24 IRF2BPL ARV1 FA2H UBA5 DHDDS DCAF17 CTC1 COASY NUS1 DEGS2
SLCO6A1 MFSD8 SLC13A5 MCIDAS HCN1 SNORD118 SCN1A-AS1

Score below 0.1, mostly text-mined (367):
ESR1, NGF, BACE1, NFE2L2, SERPINA3, COMT, DPP4, HTT, MTHFR, NOTCH3, NRGN, KL, ADIPOQ, CD33, FMR1, GABPA, GBA1, IGF1, NEFL, PPARG, REN, VEGFA, AGPS, SIRT1, ALB,
CETP, CHRNA4, CREB1, EGF, GSK3B, IGFBP5, INSR, PSEN2, CCL2, TNF, PER3, DNM1L, ABCA7, CYP46A1, SMUG1, FGF21, PINK1, DTNBP1, ADAM10, ADM, ALDH2, APOA1, APOC3, CAT, CRMP1,
DNMT3A, EGR1, EPO, GIP, GRIA1, GRN, HMGB1, HMOX1, HSD11B1, HSPB2, IAPP, IDUA, IL1A, IL1B, IL10, IL18, IRS1, ITPK1, KCNQ2, LCN2, LEP, MEF2C, MMP9, S100B, SCD,
CCL11, SELP, SHBG, SLC6A3, SNAP25, SNCB, SNCG, SOD1, SPAST, SYP, UTRN, VDR, VSNL1, ANP32A, DENR, GDF15, WWC1, ATP13A2, TARDBP, DAPK2, RMC1, TREM2, C9orf72, MIR146A, A2M,
ACTG1, ACTG2, ADAR, ADCYAP1, GRK2, AKT1, ALOX15, ANGPT1, ANGPT2, APBA2, APBB1, AIRE, APOB, KLK3, FAS, AQP4, B2M, BCL2, BCL2A1, BRCA2, C3, C3AR1, VPS51, CALB1, CALCA,
CALR, CASP6, RUNX2, RUNX1T1, CBS, CDKN2A, CDR1, CHAT, AKR1C4, TPP1, CLN3, CLN5, COL17A1, CRK, MAPK14, CST3, CTNNB1, CYBB, CYC1, CYP2D6, CYP19A1, DBP, DUSP1, TOR1A, EEF1A1,
ENO2, EP300, FANCD2, VEGFD, FLT1, MTOR, GBA1LP, MSTN, GDNF, GFAP, GHR, GJA1, GLP1R, GNG4, GRM5, HCRT, HDAC2, HOXD13, HSPA4, ICAM1, IDE, IFNB1, IFNG, IGFALS, IL1RAP,
IL6R, CXCL10, INPP5D, IRF1, ITGAM, KCNJ13, KNG1, LMNB1, LPL, LRP2, MBL2, MGAT1, MIF, MMP13, MPO, MSMB, MT-CO2, MTR, RNR2, MT-TW, MUSK, MUTYH, MX1, NFATC2, NQO2,
NOS3, PNP, NPPA, NTF3, NTRK1, NTS, P4HB, PAEP, ENPP2, SLC26A4, PIK3CA, PIK3CB, PIK3CD, PIK3CG, PLA2G1B, PLD1, PLXNB1, PNN, PPARA, PTPA, MAPK1, EIF2AK2, PSPN, PSG5, PSPH,
PTBP1, PTH, PTGS2, PTX3, RAB27A, RAPSN, RBP4, REG1A, RENBP, TSPAN31, ATXN8OS, SETMAR, SGCA, SGSH, SLC6A9, SLC10A1, SLC18A3, SOAT1, SRPK2, TRIM21, STXBP3, CNTN2, TFPI, TGFB1, TLR2,
TLR4, TM7SF2, TNFRSF1A, TPO, TTR, TYR, VGF, TRPV1, WNT5A, YWHAZ, AIMP2, SRPX, ENC1, UNC5C, IRS2, TNFSF10, FADD, SUCLG2, SUCLA2, HDAC3, SELENBP1, PRC1, SLC16A4, SLC16A3, SRSF11,
EFTUD2, NRXN3, GRAP2, FHL5, AKAP6, PTGES, CLOCK, HDAC9, HDAC6, PQBP1, NAMPT, CEBPZ, TSHZ1, MPZL2, CALCOCO2, RIDA, RAPGEF3, SPON1, AHSA1, CELF1, OGA, PPARGC1A, MMP24, RAPGEF4, WDR45,
WIF1, PARK7, ACOT7, COPZ1, DKK1, SMG1, ARC, ASTN2, MCF2L, SIRT3, SRRM2, FBXO7, QPCT, RNF19A, POLDIP2, FBXW8, SLC17A5, RNU1-1, HCAR1, REM1, DNMT3L, UBQLN2, FIS1, ABI3, NME8,
HOOK1, NANS, TREM1, RNF216, CCHCR1, TMEM106B, TRPM7, CLN6, TWNK, BARHL1, AARS2, FLAD1, SHANK3, WDR20, MTDH, SFXN1, NLRP3, LRG1, LRRK2, NIPA1, TANGO2, CPO, IL31RA, BPIFA2, PLB1,
STH, NEIL2, ACTBL2, RTL1, IGLON5, SCGB1D4, MIR106A, MIR18A, MIR206, MIR30B, MIR34A, POTEKP, BDNF-AS, POTEM, C20orf181, CREST2, STIN2-VNTR

Disease: Mental deterioration
UMLS: C0234985
